# Duchenne muscular dystrophy

Organism: Homo sapiens
Source: Orphanet rare diseases and associated genes

A rare, genetic, muscular dystrophy characterized by rapidly progressive muscle weakness and wasting due to degeneration of skeletal, smooth and cardiac muscle.

Associated genes (2):
- DMD (dystrophin): disease-causing germline mutation(s)
- LTBP4 (latent transforming growth factor beta binding protein 4): modifying germline mutation, PMID:23440719

Identifier: ORPHA:98896
Parent terms: is a Duchenne and Becker muscular dystrophy; is a Qualitative or quantitative defects of dystrophin; is a Rare syndromic intellectual disability without multiple congenital anomalies/dysmorphic syndrome; is a Rare genetic neuromuscular disorder with ocular motility/alignment anomaly; is a Rare neuromuscular disorder with ocular motility/alignment anomaly
